GO term: carbohydrate homeostasis
Species: Homo sapiens
Database: Gene Ontology annotations
Description: A homeostatic process involved in the maintenance of an internal steady state of a carbohydrate within an organism or cell.
Identifier: GO:0033500
Parent terms: is a chemical homeostasis
Child terms with annotated genes: glucose homeostasis (193); ascorbate homeostasis (4)
Aspect: biological process
Evidence codes: IMP mutant phenotype

Genes annotated directly (1):
- TENT4B (terminal nucleotidyltransferase 4B): involved in, IMP PMID:28383716

Further genes annotated to more specific terms (197):
ABCC8 ACSM2A ADCY8 ADGRF5 ADIPOQ ADIPOR1 ADIPOR2 ADISSP ADRA2A AGER ALOX5 APPL2 ARRB1 ASPSCR1 ATF2 BACE2 BAD BGLAP CARTPT CASR CAV3 CCN4 CEBPA CGA CLTRN
CMA1 CMKLR2 COL1A1 CPT1A CRTC2 CRY1 CRY2 CYB561 CYB561A3 CYB561D2 CYB5R4 CYBA CYBRD1 CYP11B1 CYP7A1 DUSP29 ENDOG ERN1 FBN1 FBN2 FBN3 FFAR2 FGFR4 FIS1 FOXA3
FOXK1 FOXK2 FOXO1 FOXO3 FSHB FSHR G6PC1 G6PC2 GAS6 GATA4 GCG GCGR GCK GCKR GCLC GCLM GHRHR GLCCI1 GNAQ GNAS GPER1 GPR142 GPX1 GUCA2B HCRTR2
HECTD4 HIF1A HK1 HK2 HK3 HKDC1 HNF1A HNF4A IGF1R IL6 INPP5K INS INSR IRS1 IRS2 KAT5 KCNB1 KLF7 LEPR LIN28A LRRC8A LRRC8D MBD5 MCU MIR103A1
MIR146A MIR15A MIR16-1 MIR320A MIR320B1 MIR320B2 MIR320C1 MIR320C2 MIR320D1 MIR320D2 MIR320E MIR337 MIR33A MIRLET7G MLX MLXIP MLXIPL MRGPRE MTNR1B MUSTN1 NCF1 NEUROD1 NGFR NKX6-1 NPPA
NPTX1 NR1D1 NR1H4 NUCKS1 OAS1 OBP2A OGT OPRK1 OR4C12 OR5V1 PARK7 PAX2 PAX6 PCK1 PCK2 PDK2 PDK4 PDX1 PIK3CG PIK3R1 PIK3R2 PPARG PPARGC1A PRKAA1 PRKAA2
PRKACA PTPN2 PTPRN PTPRN2 PYGL RAB11B RAB11FIP2 RAB11FIP5 RACK1 RBP4 RFX6 RPH3AL RPS6 RPTOR RRAGA SELENOT SERPINF1 SESN3 SIRT1 SIRT6 SLC12A7 SLC16A1 SLC29A1 SLC2A4 SLC37A4
SLC39A14 SLC8B1 SMAD3 SMAD4 SOX4 SRF STAT3 STK11 TCF7L2 TGFB1 TRA2B TREM2 TRPV4 TSC22D4 UCP2 UNC13B USF1 USF2 WFS1 XBP1 ZBTB20 ZNF236
